Relations of Homo sapiens SEPTIN9 in MSigDB transcription factor motif sets, through Pathway Commons

SEPTIN9 has its expression controlled by CBFA2T2; CBFA2T3; CEBPA; EBF2; ELK1; ETS2; GATA4; IRF7; JUN; MAFG; MAZ; MECOM; NFE2; NFE2L1; NKX2-1; POU3F1; SOX9; STAT5A; STAT5B; TLX2.